# mitochondrial outer membrane fusion

Organism: Homo sapiens
Source: Gene Ontology annotations
Aspect: biological process
Evidence codes: IDA direct assay

The membrane organization process that joins two mitochondrial outer membranes to form a single membrane.

Genes annotated directly (1):
- NME3 (NME/NM23 nucleoside diphosphate kinase 3): involved in, IDA PMID:37584589

Identifier: GO:1990626
Synonyms: mitochondrion outer membrane fusion
Parent terms: is a outer mitochondrial membrane organization; part of mitochondrial fusion
